# ARX (aristaless related homeobox)

Organism: Homo sapiens
Source: ChEA3 tissue library, other lower GI
Content: genes co-expressed with the factor in samples of this tissue

Co-expressed genes (300):
FEV, IGLON5, CFL1P4, GNAI2P1, INSM1, FOXF2, CTB-60B18.23, DYNLL1P3, GPR142, CHCHD3P1, RP11-350D17.3, SNRPGP8, LCN9, MSNP1, AC009502.1, PITX1, CLIC1P1, TUBB8P6, RP11-524L6.2, BTBD17, PKMP2, SSXP10, NUTM2F, RP11-481K9.4, SCN4B,
RP11-615I2.3, LA16C-3G11.7, PRR13P4, SLC25A5P8, PABPC1P10, RP11-286H14.4, SHB, RP11-467N20.7, CTA-714B7.4, GDNF, RP11-759L5.2, ZFPM1, PYY, RP11-77P16.1, RP11-815J4.5, RAP1BP1, HNRNPA3P16, FOXP4, FOXO6, CASR, RP11-451J24.1, RP11-555H23.1, INS-IGF2, RPL7P3, TUBB4BP7,
HLA-DRB8, GPR119, WASF4P, RP11-672L10.5, ATP5MC2P1, SAR1AP1, SSX5, CEBPA, AC005077.7, RP11-396C23.3, AMH, RP11-166J22.1, VDAC1P10, AC005014.5, C1DP2, UCN3, HNRNPA1P18, SDC4P, ANKRD63, NEURL1, DPP3P1, RP1-101G11.2, RP11-241F15.9, GDF10, RP13-75G22.1,
RP11-147K6.2, CRYBA2, TBCAP1, RAB1C, PDGFA, RP11-305L7.5, AC009014.3, MRPL2P1, GRIK5, FLT1P1, COL2A1, FTH1P5, BTF3P9, CCT4P1, CHGA, CTD-2501O3.2, AC017079.3, NECTIN1, EVPL, YWHABP1, RPS15AP9, RPL7P5, FTH1P2, NRARP, ANGPTL6,
COL4A6, FCF1P4, LAPTM4BP1, FXYD6P1, PGAM1P2, TLE3, FOXA1, CAP1P2, RP6-29D12.3, CTD-2620I22.2, SSTR5, CTD-2122P11.1, RPLP0P11, ERBB2, NTN1, EEF1A1P15, AC114755.4, RP11-429H5.1, PRDM16, SLC25A5P4, PHF2P2, B3GNT3, EFNA2, RPSAP23, FRZB,
C1QL1, TSPAN7, RPS7P6, FBRSL1, HINT1P2, RP11-28P17.3, PFN1P11, JPH2, RP11-322A17.1, RP11-355K23B.1, GFRA3, RP11-417L14.1, HNRNPH1P2, CYP4F27P, PES1P2, KCNH2, ABCF2P1, PRSS54, HPRT1P2, TMEM238, RHBDF1P1, GS1-590J6.2, WIF1, NTN3, NUCLEOLINP2,
RPL36AP6, ARL2BPP2, SHC1P1, FZD8, NECAP1P1, GATA5, RPS15AP25, RP3-426I6.2, ATP5PBP7, AC007325.2, FNDC1, PCDHGB4, RPL17P51, SACK1H, FN3K, LLPAC-136A2.1, ARL5C, HTRA3, RP11-92C4.4, C2orf72, HMGA1P6, HNRNPH1P3, RP11-76H14.5, STARD10, RP11-329A14.2,
PRKAR1AP1, PPIL1P1, MDFI, SNRPCP8, KRT18P62, FGFR3, CLIC6, PLPPR3, HS6ST1P1, GPR39, VDAC1P2, ZNF219, TRIL, PAICSP2, CYCSP42, COPS5P1, MNX1, NEUROG3, KANK4, CCT5P2, EPPK1, RP11-582E3.4, RAP1GAP, CAMK2N1, ACTR3P3,
PAK4, RP11-334L9.1, RP11-543B16.2, ENTR1P2, PA2G4P1, RP11-342M1.7, PLEKHA6, RP5-836E8.1, RP1-159M24.1, RP11-39C10.1, AC108039.1, EEF1A1P10, BAHCC1, RP11-416L21.2, TRPC7, ASS1P6, PPP1R1A, ARID3A, AP000593.5, ZNRF2P1, KNCN, PAX4, RARRES2P10, GYG2, HNF1A,
SAP18P1, SCT, POTEKP, PRXL2B, CCL15, RP11-144G6.13, PCDHGB6, RP11-261B23.1, WNK2, RXRA, ST13P18, VEGFD, COL9A3, SETP7, TBX15, GLULP6, KRT18P41, SNX19P1, PCSK1N, RP4-724P12.1, NDUFB9P2, RPS20P35, H1-10, AC104308.2, TNRC18,
MYH4, RP11-438O11.1, RP3-406A7.1, DLK1, FOXA3, OLA1P1, RP3-412A9.12, KRT32, PLEKHG6, ESPN, ADAP1, RPS23P7, AC000077.2, RP11-281J9.1, NFIX, AC234582.1, HSPD1P2, EMILIN1, AL021546.6, RP11-434H6.2, ADGRB2, RFLNA, RP11-395L14.13, RP11-129H15.4, AMN,
EEF1A1P27, MYH14, GNG8, CEL, RPL21P2, C20orf202, AC016717.1, CAMSAP3, GNA11, TCF21, RP11-359E7.3, DOCK11P1, VSTM2L, E2F6P3, RPL7AP30, MMP15, LRP5, CDC42EP5, RAD23BP2, RP11-136G2.1, TFAP2B, MN1, MISP, RP11-34P1.2, NKX2-3
